# actin filament network formation

Organism: Dictyostelium discoideum
Source: Gene Ontology annotations
Aspect: biological process
Evidence codes: IBA biological aspect of ancestor

The assembly of a network of actin filaments; actin filaments on different axes and with differing orientations are crosslinked together to form a mesh of filaments.

Genes annotated directly: involved in, IBA (5):
DDB_G0275731 enlA fimA fimD frpA

Identifier: GO:0051639
Synonyms: actin gel biosynthesis; actin gel formation
Parent terms: is a actin filament organization
